ABC-type glutathione S-conjugate transporter activity
Arabidopsis thaliana, Gene Ontology annotations

Catalysis of the reaction: an S-substituted glutathione(in) + ATP + H2O = an S-substituted glutathione(out) + ADP + phosphate + H+.

Identifier: GO:0015431
Synonyms: ATP-dependent glutathione S-conjugate export pump; GS-X pump; MRP1/GS-X pump
Parent terms: is a ABC-type transporter activity; is a sulfur compound transmembrane transporter activity
Aspect: molecular function
Evidence codes: IDA direct assay

Genes annotated directly (1):
- ABCC3 (multidrug resistance-associated protein 3): enables, IDA PMID:9681016
